GOBP_OOCYTE_CONSTRUCTION
Homo sapiens, MSigDB 2026.2.Hs, GO biological process

oocyte construction

Exact source: GO:0007308

Members (6):
PLD6, TDRD1, TDRD5, TDRD6, TDRD7, TDRKH
